Organism: Homo sapiens
Source: miEAA, GO Annotations indirect mature

microRNAs (216):
hsa-miR-4789-5p, hsa-miR-548ah-3p, hsa-miR-18a-3p, hsa-miR-216b-5p, hsa-miR-675-3p, hsa-miR-5571-5p, hsa-miR-5009-3p, hsa-miR-6794-5p, hsa-miR-1284, hsa-miR-4472, hsa-miR-6788-5p, hsa-miR-7162-5p, hsa-miR-4795-3p, hsa-miR-3689c, hsa-miR-548aj-3p, hsa-miR-1275, hsa-miR-4763-3p, hsa-miR-6739-5p, hsa-miR-2467-3p, hsa-miR-744-5p, hsa-miR-4447, hsa-miR-296-3p, hsa-miR-4734, hsa-miR-1827, hsa-miR-4768-3p,
hsa-miR-4796-5p, hsa-miR-4729, hsa-miR-1224-3p, hsa-miR-6756-5p, hsa-miR-6499-3p, hsa-miR-193a-3p, hsa-miR-4709-3p, hsa-miR-511-3p, hsa-miR-5681a, hsa-miR-4749-5p, hsa-miR-4282, hsa-miR-6511a-5p, hsa-miR-490-3p, hsa-miR-6878-5p, hsa-miR-20a-5p, hsa-miR-6083, hsa-miR-149-3p, hsa-miR-98-5p, hsa-miR-604, hsa-miR-183-5p, hsa-miR-6129, hsa-miR-6797-5p, hsa-miR-4665-5p, hsa-miR-34a-5p, hsa-miR-4264,
hsa-miR-548t-5p, hsa-miR-3153, hsa-miR-561-3p, hsa-miR-1277-5p, hsa-miR-3202, hsa-miR-6894-5p, hsa-miR-940, hsa-miR-208b-5p, hsa-miR-30d-5p, hsa-miR-944, hsa-miR-548aq-3p, hsa-miR-3192-5p, hsa-miR-4739, hsa-miR-6829-5p, hsa-miR-7851-3p, hsa-miR-20b-5p, hsa-miR-455-3p, hsa-miR-6887-5p, hsa-miR-216a-3p, hsa-miR-193b-3p, hsa-miR-3605-5p, hsa-miR-516b-3p, hsa-miR-4723-5p, hsa-miR-6733-5p, hsa-let-7f-2-3p,
hsa-miR-3681-3p, hsa-miR-185-3p, hsa-miR-3175, hsa-let-7f-1-3p, hsa-miR-6873-5p, hsa-miR-4728-5p, hsa-miR-500b-3p, hsa-miR-1909-3p, hsa-miR-590-3p, hsa-miR-98-3p, hsa-miR-1910-3p, hsa-miR-1185-2-3p, hsa-miR-6893-5p, hsa-miR-190a-3p, hsa-miR-4716-3p, hsa-miR-4271, hsa-miR-6780a-5p, hsa-miR-526b-5p, hsa-miR-3689b-3p, hsa-miR-6804-5p, hsa-miR-4537, hsa-miR-6130, hsa-miR-6856-5p, hsa-miR-4434, hsa-miR-6825-5p,
hsa-miR-4797-3p, hsa-miR-548n, hsa-miR-324-5p, hsa-miR-6808-5p, hsa-miR-1207-5p, hsa-miR-5002-3p, hsa-let-7b-3p, hsa-miR-5580-3p, hsa-miR-6885-3p, hsa-miR-4257, hsa-miR-548j-3p, hsa-miR-548az-5p, hsa-miR-6782-5p, hsa-miR-6780b-5p, hsa-miR-6795-5p, hsa-miR-4525, hsa-miR-1185-1-3p, hsa-miR-5010-5p, hsa-miR-30c-2-3p, hsa-miR-3191-5p, hsa-miR-16-5p, hsa-miR-516a-3p, hsa-miR-3612, hsa-miR-6516-5p, hsa-miR-410-3p,
hsa-miR-4706, hsa-miR-3154, hsa-miR-6770-5p, hsa-miR-6779-5p, hsa-miR-1249-5p, hsa-miR-1273h-5p, hsa-miR-6766-5p, hsa-miR-3689a-3p, hsa-miR-192-5p, hsa-miR-1972, hsa-miR-27a-3p, hsa-miR-567, hsa-miR-4717-5p, hsa-miR-106b-5p, hsa-miR-5698, hsa-miR-375-3p, hsa-miR-223-5p, hsa-miR-578, hsa-miR-7111-5p, hsa-miR-3924, hsa-miR-4284, hsa-miR-93-5p, hsa-miR-4694-5p, hsa-miR-6731-5p, hsa-miR-1306-5p,
hsa-let-7d-5p, hsa-miR-138-5p, hsa-miR-4733-5p, hsa-miR-3163, hsa-miR-4756-5p, hsa-miR-6744-5p, hsa-miR-640, hsa-miR-650, hsa-miR-625-5p, hsa-miR-4747-5p, hsa-miR-5196-5p, hsa-miR-7106-5p, hsa-miR-1264, hsa-let-7a-3p, hsa-miR-3913-5p, hsa-miR-30c-5p, hsa-miR-3179, hsa-miR-4635, hsa-miR-5701, hsa-miR-450a-1-3p, hsa-miR-887-5p, hsa-miR-1256, hsa-miR-548ae-3p, hsa-miR-140-3p, hsa-miR-5011-5p,
hsa-miR-519d-3p, hsa-miR-548x-3p, hsa-miR-1321, hsa-miR-3124-3p, hsa-miR-3122, hsa-miR-17-5p, hsa-miR-548am-3p, hsa-miR-6513-5p, hsa-miR-133a-3p, hsa-miR-30b-3p, hsa-miR-92a-2-5p, hsa-miR-24-3p, hsa-miR-6799-5p, hsa-miR-6785-5p, hsa-miR-370-5p, hsa-miR-27b-3p, hsa-miR-5696, hsa-miR-4745-5p, hsa-miR-6722-3p, hsa-miR-208a-5p, hsa-miR-6883-5p, hsa-miR-145-5p, hsa-miR-8085, hsa-miR-421, hsa-miR-4725-3p,
hsa-miR-4481, hsa-miR-6133, hsa-miR-5579-3p, hsa-miR-128-3p, hsa-miR-6127, hsa-miR-4516, hsa-miR-297, hsa-miR-6870-5p, hsa-miR-4510, hsa-miR-30c-1-3p, hsa-miR-6758-5p, hsa-miR-5703, hsa-miR-510-3p, hsa-miR-488-3p, hsa-miR-3613-3p, hsa-miR-320a-3p

microRNA set: protein desumoylation (GO:0016926)
